metyrapone
Homo sapiens, DSigDB

Evidence: approved drug, PubChem bioassay activity

Targets (4):
- CYP1A2 (cytochrome P450 family 1 subfamily A member 2)
- CYP11B1 (cytochrome P450 family 11 subfamily B member 1): IC50 0.0146 uM; IC50 0.015 uM
- CYP11B2 (cytochrome P450 family 11 subfamily B member 2): IC50 0.042 uM; IC50 0.072 uM
- CYP3A4 (cytochrome P450 family 3 subfamily A member 4): IC50 0.8 uM; Potency 1.2589 uM
